Organism: Mus musculus
Source: MSigDB 2026.2.Mm, Mammalian Phenotype Ontology

Members (27):
- Adam19 (ADAM metallopeptidase domain 19)
- Barx2 (BarH-like homeobox 2)
- Cacna1s (calcium channel, voltage-dependent, L type, alpha 1S subunit)
- Chat (choline O-acetyltransferase)
- Chrng (cholinergic receptor, nicotinic, gamma polypeptide)
- Des (desmin)
- Dnase2a (deoxyribonuclease II alpha)
- Dock1 (dedicator of cytokinesis 1)
- Ecel1 (endothelin converting enzyme-like 1)
- Fgfrl1 (fibroblast growth factor receptor-like 1)
- Ilf3 (interleukin enhancer binding factor 3)
- Lmnb1 (lamin B1)
- Met (met proto-oncogene, receptor tyrosine kinase)
- Mnx1 (motor neuron and pancreas homeobox 1)
- Musk (muscle, skeletal, receptor tyrosine kinase)
- Myh10 (myosin, heavy polypeptide 10, non-muscle)
- Myog (myogenin)
- Nrg1 (neuregulin 1)
- Pax3 (paired box 3)
- Pax7 (paired box 7)
- Pls3 (plastin 3 (T-isoform))
- Six1 (sine oculis-related homeobox 1)
- Slit3 (slit guidance ligand 3)
- Snap25 (synaptosomal-associated protein 25)
- Stac3 (SH3 and cysteine rich domain 3)
- Tnnt3 (troponin T3, skeletal, fast)
- Zfpm2 (zinc finger protein, multitype 2)

Set: MP_THIN_DIAPHRAGM_MUSCLE
reduced thickness of the diaphragm muscle
Exact source: MP:0000761
